Organism: Homo sapiens
Source: Harmonizome dataset GeneSigDB Published Gene Signatures
Set type: PubMedID
Association: gene-PubMedID associations by PubMedID of publication reporting gene signature
Measurement: association by data aggregation

Genes (15):
- LRRC17 (leucine rich repeat containing 17)
- CCNE1 (cyclin E1)
- TPPP3 (tubulin polymerization promoting protein family member 3)
- TGFBI (transforming growth factor beta induced)
- WNT5B (Wnt family member 5B)
- SFRP1 (secreted frizzled related protein 1)
- BAMBI (BMP and activin membrane bound inhibitor)
- ECRG4 (ECRG4 augurin precursor)
- PPM1D (protein phosphatase, Mg2+/Mn2+ dependent 1D)
- PLK4 (polo like kinase 4)
- DRAM1 (DNA damage regulated autophagy modulator 1)
- SERTAD1 (SERTA domain containing 1)
- SFRP2 (secreted frizzled related protein 2)
- DIRAS2 (DIRAS family GTPase 2)
- PTN (pleiotrophin)

Set: 17873912-Table2
Study: PMID:17873912
Link: http://genesigdb.org/genesigdb/signaturedetail.jsp?signatureId=17873912-Table2
